L-proline catabolic process
Dictyostelium discoideum, Gene Ontology annotations

The chemical reactions and pathways resulting in the breakdown of L-proline.

Identifier: GO:0006562
Synonyms: proline breakdown; proline catabolism; proline degradation
Parent terms: is a L-proline metabolic process; is a amino acid catabolic process; is a proteinogenic amino acid catabolic process
Aspect: biological process
Evidence codes: IBA biological aspect of ancestor; IEA electronic annotation

Genes annotated directly (2):
- DDB_G0275669 (hypothetical protein): involved in, IEA; IBA
- DDB_G0283293 (hypothetical protein): involved in, IEA; IBA
